Disease: arthrogryposis multiplex congenita-1
Species: Danio rerio
Database: Alliance of Genome Resources disease annotations
Description: An arthrogryposis multiplex congenita that has material basis in homozygous or compound heterozygous mutation in the LGI4 gene on chromosome 19q13.
Identifier: DOID:0080978
Synonyms: AMC1; AMCNMY; LGI4-RELATED CONDITION; neurogenic arthrogryposis multiplex congenita 1, with myelin defect; neurogenic arthrogryposis multiplex congenita, with myelin defect
Parent terms: is a arthrogryposis multiplex congenita
Evidence codes: IEA electronic annotation

Associated genes (2):
- lgi1a (leucine rich glioma inactivated 1a): implicated via orthology, IEA based on LGI4 (Hsa)
- lgi1b (leucine rich glioma inactivated 1b): implicated via orthology, IEA based on LGI4 (Hsa)
